3-isopropylmalate dehydratase activity
Saccharomyces cerevisiae S288C, Gene Ontology annotations

Catalysis of the reaction: (2R,3S)-3-isopropylmalate = (2S)-2-isopropylmalate.

Identifier: GO:0003861
Parent terms: is a hydro-lyase activity
Aspect: molecular function
Evidence codes: IEA electronic annotation; IMP mutant phenotype; RCA reviewed computational analysis

Genes annotated directly (1):
- LEU1 (3-isopropylmalate dehydratase LEU1): enables, IMP PMID:5724969; IEA; RCA (part of branched-chain amino acid biosynthetic process; occurs in cytosol; has input (2S)-2-isopropylmalate(2-); has output (2R,3S)-3-isopropylmalate(2-)); RCA (part of L-leucine biosynthetic process; occurs in cytosol; has input (2S)-2-isopropylmalate(2-); has output (2R,3S)-3-isopropylmalate(2-))
